Set: PMC2311292__F2
Species: Homo sapiens
Database: Harmonizome dataset PFOCR Pathway Figure Associations 2024
Description: Pathway representation of all the tryptophan related genes analyzed (Pathway Figure Optical Character Recognition, )
Study: PMC2311292
Link: https://pfocr.wikipathways.org/figures/PMC2311292__F2.html
Set type: pathway
Association: protein-pathway associations extracted from figures in published literature
Measurement: association by literature curation

Genes (20):
CYP1B1 INS CASP3 METTL6 MAOA MAOB PRMT2 GFER GCDH HADH HADHA OGDH LCMT2 ACMSD LCMT1 ALDH9A1 CARM1 ALDH3A2 AADAT KYNU
